microRNA set: RILPL1
Species: Homo sapiens
Database: miEAA, miRTarBase mature

microRNAs (61):
- hsa-miR-1200
- hsa-miR-1227-3p
- hsa-miR-1228-3p
- hsa-miR-1247-3p
- hsa-miR-1262
- hsa-miR-128-3p
- hsa-miR-1302
- hsa-miR-1976
- hsa-miR-216a-3p
- hsa-miR-24-3p
- hsa-miR-2467-3p
- hsa-miR-25-5p
- hsa-miR-3145-5p
- hsa-miR-339-5p
- hsa-miR-342-3p
- hsa-miR-3667-5p
- hsa-miR-3681-3p
- hsa-miR-377-5p
- hsa-miR-383-3p
- hsa-miR-3940-3p
- hsa-miR-4252
- hsa-miR-4257
- hsa-miR-4279
- hsa-miR-4284
- hsa-miR-4298
- hsa-miR-4324
- hsa-miR-4421
- hsa-miR-449b-3p
- hsa-miR-455-3p
- hsa-miR-4701-3p
- hsa-miR-4722-3p
- hsa-miR-4725-5p
- hsa-miR-4793-3p
- hsa-miR-4797-5p
- hsa-miR-490-3p
- hsa-miR-508-5p
- hsa-miR-542-3p
- hsa-miR-544b
- hsa-miR-548ao-3p
- hsa-miR-550b-2-5p
- hsa-miR-5693
- hsa-miR-5699-3p
- hsa-miR-6086
- hsa-miR-6499-3p
- hsa-miR-6516-5p
- hsa-miR-658
- hsa-miR-660-3p
- hsa-miR-6727-3p
- hsa-miR-6736-5p
- hsa-miR-6742-3p
- hsa-miR-6747-3p
- hsa-miR-6776-5p
- hsa-miR-6791-3p
- hsa-miR-6807-5p
- hsa-miR-6828-5p
- hsa-miR-6829-3p
- hsa-miR-6869-5p
- hsa-miR-766-3p
- hsa-miR-7703
- hsa-miR-7851-3p
- hsa-miR-7977
